Organism: Rattus norvegicus
Source: Rat Genome Database disease ontology annotations
Evidence codes: IEP expression pattern; ISO sequence orthology

Genes annotated directly (4):
- Cdkn1a (cyclin-dependent kinase inhibitor 1A): IEP PMID:10451498
- Cftr (CF transmembrane conductance regulator): ISO from ClinVar PMID:10639207
- Gabrg2 (gamma-aminobutyric acid type A receptor subunit gamma 2): ISO from ClinVar PMID:25741868
- Nts (neurotensin): IEP PMID:7721997

Disease: Hypovolemia
An abnormally low volume of blood circulating through the body. It may result in hypovolemic shock (see SHOCK).
Identifier: DOID:9000332
Synonyms: Hypovolemias; Hypovolemic; Hypovolemics
Parent terms: is a Pathologic Processes
